# phobic disorder

Organism: Drosophila melanogaster
Source: Alliance of Genome Resources disease annotations
Evidence codes: IEA electronic annotation

An anxiety disorder where fear and anxiety are triggered by a specific stimulus or situation.

Associated genes (2):
- kto (kohtalo): implicated via orthology, IEA based on MED12 (Hsa)
- Ras85D (Ras oncogene at 85D): implicated via orthology, IEA based on HRAS (Hsa)

Further genes annotated to more specific terms (1):
- Nrx-IV (Neurexin IV)

Identifier: DOID:591
Synonyms: Claustrophobia; claustrophobias; Phobia; phobias; phobic disorders; school phobia
Parent terms: is a anxiety disorder
Child terms with annotated genes: social phobia (1)
